TCERG1
Homo sapiens, miEAA, NPInter mature

microRNAs (106):
- hsa-miR-23a-3p
- hsa-miR-548k
- hsa-miR-28-3p
- hsa-miR-199b-3p
- hsa-miR-299-3p
- hsa-miR-3137
- hsa-miR-495-3p
- hsa-miR-548i
- hsa-miR-296-3p
- hsa-miR-548b-3p
- hsa-miR-328-3p
- hsa-miR-374a-3p
- hsa-miR-3190-5p
- hsa-miR-432-3p
- hsa-miR-362-5p
- hsa-miR-4302
- hsa-miR-488-3p
- hsa-miR-199a-3p
- hsa-miR-548a-5p
- hsa-miR-570-3p
- hsa-miR-4255
- hsa-miR-548w
- hsa-miR-374b-3p
- hsa-miR-4262
- hsa-miR-196b-3p
- hsa-miR-219a-2-3p
- hsa-miR-590-3p
- hsa-miR-4294
- hsa-miR-627-5p
- hsa-miR-136-3p
- hsa-miR-326
- hsa-miR-6835-3p
- hsa-miR-1289
- hsa-miR-539-3p
- hsa-miR-181a-3p
- hsa-miR-6504-3p
- hsa-miR-32-3p
- hsa-miR-7-2-3p
- hsa-miR-130a-3p
- hsa-miR-379-3p
- hsa-miR-190a-5p
- hsa-miR-369-3p
- hsa-miR-551b-3p
- hsa-miR-877-3p
- hsa-miR-5688
- hsa-miR-5590-3p
- hsa-miR-377-3p
- hsa-miR-494-3p
- hsa-miR-1323
- hsa-miR-186-3p
- hsa-miR-200a-5p
- hsa-miR-548o-3p
- hsa-miR-16-1-3p
- hsa-miR-885-3p
- hsa-miR-3139
- hsa-miR-130b-3p
- hsa-miR-548l
- hsa-miR-1299
- hsa-miR-3198
- hsa-miR-190b-5p
- hsa-miR-556-3p
- hsa-miR-2117
- hsa-miR-181c-3p
- hsa-miR-9-5p
- hsa-miR-548d-3p
- hsa-miR-410-3p
- hsa-miR-543
- hsa-miR-518c-3p
- hsa-miR-548t-5p
- hsa-miR-30e-3p
- hsa-miR-323a-3p
- hsa-miR-508-3p
- hsa-miR-615-3p
- hsa-miR-4315
- hsa-miR-760
- hsa-miR-2114-3p
- hsa-miR-219a-5p
- hsa-miR-155-3p
- hsa-miR-126-3p
- hsa-miR-548n
- hsa-miR-501-3p
- hsa-miR-6884-5p
- hsa-miR-141-3p
- hsa-miR-219a-1-3p
- hsa-miR-223-3p
- hsa-miR-23b-3p
- hsa-miR-138-1-3p
- hsa-miR-330-3p
- hsa-miR-30d-3p
- hsa-miR-708-3p
- hsa-miR-944
- hsa-miR-490-3p
- hsa-miR-3064-3p
- hsa-miR-502-5p
- hsa-miR-548j-5p
- hsa-miR-548c-3p
- hsa-miR-7-1-3p
- hsa-miR-181d-5p
- hsa-miR-548h-5p
- hsa-miR-942-5p
- hsa-miR-769-3p
- hsa-miR-4276
- hsa-miR-875-3p
- hsa-miR-181b-5p
- hsa-miR-4309
- hsa-miR-30a-3p
